microRNA set: inward rectifier potassium channel activity (GO:0005242)
Species: Homo sapiens
Database: miEAA, GO Annotations indirect mature

microRNAs (488):
hsa-miR-218-2-3p, hsa-miR-5586-3p, hsa-miR-4433b-5p, hsa-miR-484, hsa-miR-181c-3p, hsa-miR-6768-3p, hsa-miR-3149, hsa-miR-455-3p, hsa-miR-6729-5p, hsa-miR-6783-3p, hsa-miR-6801-3p, hsa-miR-520g-3p, hsa-miR-4663, hsa-miR-378h, hsa-miR-122-3p, hsa-miR-506-5p, hsa-miR-6890-3p, hsa-miR-30d-3p, hsa-miR-7848-3p, hsa-miR-507, hsa-miR-6817-3p, hsa-miR-7702, hsa-miR-203a-5p, hsa-miR-4666a-5p, hsa-miR-6077,
hsa-miR-4725-5p, hsa-miR-508-5p, hsa-miR-3139, hsa-miR-383-5p, hsa-miR-6887-3p, hsa-miR-548am-3p, hsa-miR-8076, hsa-miR-6775-3p, hsa-miR-2681-5p, hsa-miR-331-3p, hsa-miR-557, hsa-miR-182-3p, hsa-miR-601, hsa-miR-4708-5p, hsa-miR-30e-3p, hsa-miR-3116, hsa-miR-4638-5p, hsa-miR-5001-3p, hsa-miR-1271-3p, hsa-miR-203a-3p, hsa-miR-5196-3p, hsa-miR-4256, hsa-miR-1-3p, hsa-miR-4498, hsa-miR-520c-3p,
hsa-miR-378f, hsa-miR-6809-3p, hsa-miR-550a-3-5p, hsa-miR-3176, hsa-miR-6870-5p, hsa-miR-148b-3p, hsa-miR-3065-3p, hsa-miR-636, hsa-miR-5681b, hsa-miR-124-3p, hsa-miR-6131, hsa-miR-3183, hsa-miR-378c, hsa-miR-892c-5p, hsa-miR-4284, hsa-miR-3621, hsa-miR-1277-5p, hsa-miR-196a-5p, hsa-miR-6134, hsa-miR-758-5p, hsa-miR-106b-5p, hsa-miR-548az-3p, hsa-miR-5010-5p, hsa-miR-3182, hsa-miR-1304-3p,
hsa-miR-1199-5p, hsa-miR-1286, hsa-miR-1306-5p, hsa-miR-8089, hsa-miR-6734-3p, hsa-miR-548ah-3p, hsa-miR-128-3p, hsa-miR-5189-3p, hsa-miR-342-3p, hsa-miR-1253, hsa-miR-501-3p, hsa-miR-548aj-3p, hsa-miR-6741-3p, hsa-miR-548h-3p, hsa-miR-520d-3p, hsa-miR-770-5p, hsa-miR-17-5p, hsa-miR-329-3p, hsa-miR-221-5p, hsa-miR-548f-3p, hsa-miR-6716-5p, hsa-miR-4722-3p, hsa-miR-4731-5p, hsa-miR-106a-5p, hsa-miR-4434,
hsa-miR-7151-3p, hsa-miR-152-5p, hsa-miR-1915-3p, hsa-miR-3148, hsa-miR-6807-5p, hsa-miR-2115-3p, hsa-miR-3190-3p, hsa-miR-2053, hsa-miR-6847-3p, hsa-miR-4444, hsa-miR-4438, hsa-miR-642b-3p, hsa-miR-5011-5p, hsa-miR-3678-3p, hsa-miR-2114-3p, hsa-miR-4684-5p, hsa-miR-520h, hsa-miR-298, hsa-miR-7110-3p, hsa-miR-373-3p, hsa-miR-6893-3p, hsa-miR-6831-5p, hsa-miR-550a-5p, hsa-miR-5701, hsa-miR-6747-3p,
hsa-miR-4778-3p, hsa-miR-3920, hsa-miR-6827-3p, hsa-miR-6781-3p, hsa-miR-501-5p, hsa-miR-92a-2-5p, hsa-miR-3613-3p, hsa-miR-378e, hsa-miR-30a-3p, hsa-miR-1245b-3p, hsa-miR-5698, hsa-miR-637, hsa-miR-7106-5p, hsa-miR-1307-3p, hsa-miR-645, hsa-miR-512-3p, hsa-miR-5694, hsa-miR-4252, hsa-miR-6883-3p, hsa-miR-708-5p, hsa-miR-6756-3p, hsa-miR-302d-3p, hsa-miR-4793-3p, hsa-miR-6833-3p, hsa-miR-4633-5p,
hsa-miR-5193, hsa-miR-6889-3p, hsa-miR-512-5p, hsa-miR-5702, hsa-miR-6754-3p, hsa-miR-98-5p, hsa-miR-3646, hsa-miR-4768-5p, hsa-miR-548f-5p, hsa-miR-6857-5p, hsa-miR-4793-5p, hsa-miR-519d-3p, hsa-miR-509-3-5p, hsa-miR-4649-5p, hsa-miR-4635, hsa-miR-7-1-3p, hsa-miR-218-5p, hsa-miR-4680-5p, hsa-miR-3675-3p, hsa-miR-5683, hsa-miR-675-3p, hsa-miR-6865-3p, hsa-miR-6124, hsa-miR-210-3p, hsa-miR-6802-3p,
hsa-miR-548aq-3p, hsa-miR-7158-3p, hsa-miR-378i, hsa-miR-6852-3p, hsa-miR-6499-3p, hsa-miR-6836-3p, hsa-miR-619-5p, hsa-miR-203b-3p, hsa-miR-4723-3p, hsa-miR-491-3p, hsa-miR-4446-3p, hsa-miR-548ac, hsa-miR-151a-3p, hsa-miR-19a-3p, hsa-miR-634, hsa-miR-6851-5p, hsa-miR-6870-3p, hsa-miR-1273h-3p, hsa-miR-8088, hsa-miR-6504-3p, hsa-miR-511-3p, hsa-miR-4709-5p, hsa-miR-4665-5p, hsa-miR-302a-5p, hsa-miR-4750-3p,
hsa-miR-6744-3p, hsa-miR-302c-3p, hsa-miR-340-5p, hsa-miR-6795-3p, hsa-miR-8087, hsa-miR-3663-5p, hsa-miR-5009-3p, hsa-miR-6878-3p, hsa-miR-3922-3p, hsa-miR-4796-3p, hsa-miR-550b-2-5p, hsa-miR-4446-5p, hsa-miR-206, hsa-miR-20a-5p, hsa-miR-6764-5p, hsa-miR-603, hsa-miR-5580-3p, hsa-miR-511-5p, hsa-miR-613, hsa-miR-4476, hsa-miR-34a-5p, hsa-miR-340-3p, hsa-miR-2355-3p, hsa-miR-362-3p, hsa-miR-431-5p,
hsa-miR-302e, hsa-miR-4267, hsa-miR-6769b-3p, hsa-miR-4492, hsa-miR-186-3p, hsa-miR-495-5p, hsa-miR-3152-3p, hsa-miR-2276-3p, hsa-miR-302b-3p, hsa-miR-584-5p, hsa-miR-1288-3p, hsa-miR-3672, hsa-miR-4433a-3p, hsa-miR-6814-5p, hsa-miR-1247-3p, hsa-miR-7977, hsa-miR-19b-3p, hsa-miR-5195-5p, hsa-miR-520b-3p, hsa-miR-873-3p, hsa-miR-421, hsa-miR-510-3p, hsa-miR-216b-5p, hsa-miR-1237-3p, hsa-miR-378a-3p,
hsa-miR-4485-5p, hsa-miR-548z, hsa-miR-4668-3p, hsa-miR-498-5p, hsa-miR-6868-3p, hsa-miR-133a-3p, hsa-miR-374a-3p, hsa-miR-500b-5p, hsa-miR-24-3p, hsa-miR-3680-3p, hsa-miR-3941, hsa-miR-548ae-3p, hsa-miR-556-3p, hsa-miR-548p, hsa-miR-6778-3p, hsa-miR-5690, hsa-miR-4486, hsa-miR-6826-3p, hsa-miR-6749-3p, hsa-miR-9-5p, hsa-miR-1205, hsa-miR-1912-3p, hsa-miR-885-3p, hsa-miR-574-5p, hsa-miR-1976,
hsa-miR-586, hsa-miR-4723-5p, hsa-miR-4711-3p, hsa-miR-5703, hsa-miR-509-5p, hsa-miR-6832-3p, hsa-miR-6867-5p, hsa-miR-6864-3p, hsa-miR-493-5p, hsa-miR-6742-3p, hsa-miR-4685-3p, hsa-miR-6792-3p, hsa-miR-617, hsa-miR-3910, hsa-miR-4436a, hsa-miR-450b-5p, hsa-miR-4700-5p, hsa-miR-5001-5p, hsa-miR-143-3p, hsa-miR-6505-5p, hsa-miR-4753-3p, hsa-miR-4537, hsa-miR-622, hsa-miR-493-3p, hsa-miR-335-3p,
hsa-miR-377-3p, hsa-miR-4505, hsa-miR-6821-5p, hsa-miR-548a-3p, hsa-miR-28-5p, hsa-miR-6074, hsa-miR-4450, hsa-miR-214-5p, hsa-miR-548ao-3p, hsa-miR-6727-3p, hsa-miR-422a, hsa-miR-7-5p, hsa-miR-5003-3p, hsa-miR-4755-5p, hsa-miR-764, hsa-miR-362-5p, hsa-miR-6823-3p, hsa-miR-1343-3p, hsa-miR-520e-3p, hsa-miR-4668-5p, hsa-miR-378d, hsa-miR-576-3p, hsa-miR-889-3p, hsa-miR-2276-5p, hsa-miR-939-3p,
hsa-miR-5100, hsa-miR-8073, hsa-miR-1275, hsa-miR-378b, hsa-miR-567, hsa-miR-2116-3p, hsa-miR-4426, hsa-miR-4646-3p, hsa-miR-6509-5p, hsa-miR-125a-3p, hsa-miR-6782-3p, hsa-miR-361-5p, hsa-miR-4772-3p, hsa-miR-302a-3p, hsa-miR-205-5p, hsa-miR-6085, hsa-miR-20b-5p, hsa-miR-126-3p, hsa-miR-625-5p, hsa-miR-5589-5p, hsa-miR-6719-3p, hsa-miR-3152-5p, hsa-miR-6852-5p, hsa-miR-26b-5p, hsa-miR-5582-3p,
hsa-miR-623, hsa-miR-6825-5p, hsa-miR-4768-3p, hsa-miR-454-5p, hsa-miR-6840-3p, hsa-miR-548bb-3p, hsa-miR-328-3p, hsa-miR-204-3p, hsa-miR-4469, hsa-miR-5006-3p, hsa-miR-7152-3p, hsa-miR-5088-3p, hsa-miR-4524a-3p, hsa-miR-6891-3p, hsa-miR-4724-3p, hsa-miR-4662b, hsa-miR-4525, hsa-miR-7111-3p, hsa-miR-4691-5p, hsa-miR-4789-3p, hsa-miR-3667-3p, hsa-miR-4287, hsa-miR-4516, hsa-miR-6752-3p, hsa-miR-6811-3p,
hsa-miR-605-5p, hsa-miR-6771-3p, hsa-miR-6751-3p, hsa-miR-676-3p, hsa-miR-211-5p, hsa-miR-6790-3p, hsa-miR-765, hsa-miR-3157-5p, hsa-miR-7850-5p, hsa-miR-888-3p, hsa-miR-3934-5p, hsa-miR-212-3p, hsa-miR-502-3p, hsa-miR-548d-3p, hsa-miR-661, hsa-miR-4279, hsa-miR-6810-3p, hsa-miR-1291, hsa-miR-548aj-5p, hsa-miR-2355-5p, hsa-miR-642a-3p, hsa-miR-7703, hsa-miR-548c-3p, hsa-miR-520a-3p, hsa-miR-93-5p,
hsa-miR-759, hsa-miR-3924, hsa-miR-4667-5p, hsa-miR-3690, hsa-miR-651-3p, hsa-miR-665, hsa-miR-378a-5p, hsa-miR-1468-3p, hsa-miR-4789-5p, hsa-miR-370-3p, hsa-miR-433-5p, hsa-miR-510-5p, hsa-miR-132-3p, hsa-miR-6851-3p, hsa-miR-130b-5p, hsa-miR-6503-3p, hsa-miR-5004-3p, hsa-miR-33a-5p, hsa-miR-335-5p, hsa-miR-4722-5p, hsa-miR-4281, hsa-miR-412-3p, hsa-miR-5689, hsa-miR-4759, hsa-miR-708-3p,
hsa-miR-6088, hsa-miR-3655, hsa-miR-372-3p, hsa-miR-129-5p, hsa-miR-3689d, hsa-miR-6821-3p, hsa-miR-4667-3p, hsa-miR-3620-3p, hsa-miR-29a-5p, hsa-miR-3909, hsa-miR-4770, hsa-miR-8485, hsa-miR-548x-3p, hsa-miR-4647, hsa-miR-3977, hsa-miR-1470, hsa-miR-4757-5p, hsa-miR-762, hsa-miR-578, hsa-miR-204-5p, hsa-miR-4753-5p, hsa-miR-548x-5p, hsa-miR-7114-5p, hsa-miR-4418, hsa-miR-873-5p,
hsa-miR-297, hsa-miR-155-5p, hsa-miR-6516-5p, hsa-miR-331-5p, hsa-miR-4712-5p, hsa-miR-1295b-5p, hsa-miR-548j-3p, hsa-miR-3162-3p, hsa-miR-5787, hsa-miR-6830-3p, hsa-miR-3927-3p, hsa-miR-3942-3p, hsa-miR-548aw, hsa-miR-7111-5p, hsa-miR-548e-3p, hsa-miR-6876-5p, hsa-miR-548g-5p, hsa-miR-6072, hsa-miR-190a-3p, hsa-miR-133b, hsa-miR-548ar-3p, hsa-miR-6514-3p, hsa-miR-3119, hsa-miR-2682-3p, hsa-miR-6833-5p,
hsa-miR-4797-5p, hsa-miR-5000-3p, hsa-miR-196b-5p, hsa-miR-526b-3p, hsa-miR-597-3p, hsa-miR-1206, hsa-miR-223-5p, hsa-miR-4646-5p, hsa-miR-1224-3p, hsa-miR-3664-3p, hsa-miR-4454, hsa-miR-4698, hsa-miR-6873-3p
